# MET activates STAT3

Organism: Rattus norvegicus
Source: Reactome, Enrichment Map gene sets
Note: members projected from human orthologs

Genes (3):
- Hgf (hepatocyte growth factor)
- Met (MET proto-oncogene, receptor tyrosine kinase)
- Stat3 (signal transducer and activator of transcription 3)

Identifier: R-RNO-8875791.1
